Organism: Saccharomyces cerevisiae S288C
Source: Saccharomyces Genome Database phenotype annotations

Genes whose perturbation gives this phenotype (21):
- APM4 (Apm4p): null, classical genetics PMID:24460703
- ARD1 (peptide alpha-N-acetyltransferase complex A subunit ARD1): null, classical genetics PMID:3907857; unspecified, classical genetics PMID:3907857
- CBK1 (serine/threonine protein kinase CBK1): null, classical genetics PMID:10411916
- CDC37 (Hsp90 co-chaperone CDC37): reduction of function, classical genetics PMID:40902971
- CLN3 (cyclin CLN3): activation, classical genetics, efficiently form colonies on plates containing 3 x 10-5 M alpha factor PMID:2907481
- DSE1 (Dse1p): overexpression, classical genetics, strain background is bar1 null in order to prevent recovery from alpha factor arrest; cell cycle is  PMID:19820940
- FPK1 (serine/threonine protein kinase FPK1): overexpression, classical genetics, decreased zone of alpha-factor induced growth inhibition determined by halo assay PMID:11337509
- FUS3 (mitogen-activated serine/threonine-protein kinase FUS3): unspecified, classical genetics PMID:2406028
- GPA1 (guanine nucleotide-binding protein subunit alpha): overexpression, classical genetics, 5X as much alpha-factor required to generate a zone of growth inhibition equivalent to wt in a halo  PMID:2105453
- KCC4 (serine/threonine protein kinase): overexpression, classical genetics, decreased zone of alpha-factor induced growth inhibition determined by halo assay PMID:11337509
- KIN82 (putative serine/threonine protein kinase KIN82): overexpression, classical genetics, decreased zone of alpha-factor induced growth inhibition determined by halo assay PMID:11337509
- LDB19 (Ldb19p): null, classical genetics, modest but reproducible increase in the diameter of growth inhibition in halo assays PMID:24820415
- OPY1 (Opy1p): overexpression, classical genetics PMID:9383053
- POG1 (Pog1p): overexpression, classical genetics, halo assay, decreased zone of alpha-factor induced growth inhibition in an sst1 null background PMID:9927449
- PRK1 (serine/threonine protein kinase PRK1): overexpression, classical genetics, decreased zone of alpha-factor induced growth inhibition determined by halo assay PMID:11337509
- PRR1 (serine/threonine protein kinase PRR1): overexpression, classical genetics, decreased zone of alpha-factor induced growth inhibition determined by halo assay PMID:11337509
- PRR2 (serine/threonine protein kinase PRR2): overexpression, classical genetics, decreased zone of alpha-factor induced growth inhibition determined by halo assay PMID:11337509
- STE18 (Ste18p): dominant negative, classical genetics PMID:1297344; overexpression, classical genetics, supersensitive (bar1 sst2) mutant background; cells treated , nonresponsive to alpha factor PMID:7982577
- STE50 (Ste50p): reduction of function, classical genetics, α-factor (2μM), specifically defective in the pheromone response but not the hyperosmotic stress response PMID:30650049; reduction of function, classical genetics, α-factor (2μM), defective in both the pheromone response and the hyperosmotic stress response PMID:30650049
- WHI3 (mRNA-binding protein WHI3): null, classical genetics PMID:11290704
- YAK1 (serine/threonine protein kinase YAK1): overexpression, classical genetics, decreased zone of alpha-factor induced growth inhibition determined by halo assay PMID:11337509

Further genes annotated to more specific terms (1):
- BCK2 (Bck2p)

Phenotype: pheromone sensitivity: decreased
Sensitivity to mating pheromones produced by cells of the opposite mating type.
Child terms with annotated genes: pheromone sensitivity: decreased (WHWLQLKPGQPMY) (1)
